Organism: Mus musculus
Source: miEAA, miRWalk GO mature

microRNAs (33):
mmu-miR-19b-3p, mmu-miR-181a-5p, mmu-mir-132, mmu-miR-301b-3p, mmu-miR-223-3p, mmu-let-7b-5p, mmu-miR-324-3p, mmu-miR-9-5p, mmu-miR-17-5p, mmu-miR-132-3p, mmu-miR-212-3p, mmu-miR-34a-5p, mmu-miR-128-3p, mmu-miR-26a-5p, mmu-miR-181b-5p, mmu-miR-425-5p, mmu-miR-16-5p, mmu-miR-124-3p, mmu-miR-30e-5p, mmu-miR-758-3p, mmu-miR-1a-3p, mmu-miR-340-5p, mmu-miR-34b-5p, mmu-miR-24-3p, mmu-miR-297a-5p,
mmu-miR-541-5p, mmu-miR-206-3p, mmu-miR-137-3p, mmu-miR-136-5p, mmu-miR-149-5p, mmu-miR-15a-5p, mmu-miR-103-3p, mmu-miR-7b-5p

microRNA set: GO0007154 cell communication
